# tRNA (uracil(54)-C5)-methyltransferase activity, S-adenosyl methionine-dependent

Organism: Escherichia coli K-12
Source: Gene Ontology annotations
Aspect: molecular function
Evidence codes: IBA biological aspect of ancestor; IDA direct assay; IEA electronic annotation

Catalysis of the reaction: S-adenosyl-L-methionine + uridine54 in tRNA = 5-methyluridine54 in tRNA + H+ + S-adenosyl-L-homocysteine.

Genes annotated directly (1):
- trmA (tRNA m(5)U54 methyltransferase): enables, IDA PMID:6997293; IEA; IBA

Identifier: GO:0030697
Synonyms: S-adenosyl methionine-dependent tRNA (m5U54) methyltransferase activity; S-adenosylmethionine-dependent tRNA (m5U54) methyltransferase activity; tRNA (uracil(54)-C(5))-methyltransferase activity, S-adenosyl methionine-dependent
Parent terms: is a S-adenosylmethionine-dependent methyltransferase activity; is a tRNA (uridine) methyltransferase activity
